Set: cd1c
Organism: Homo sapiens
Source: Harmonizome dataset GeneRIF Biological Term Annotations
Set type: biological term
Association: gene-biological term associations from literature-supported statements describing functions of genes
Measurement: association by literature curation
CD1c molecule. This gene encodes a member of the CD1 family of transmembrane glycoproteins, which are structurally related to the major histocompatibility complex (MHC) proteins and form heterodimers with beta-2-microglobulin. The CD1 proteins mediate the presentation of primarily lipid and glycolipid antigens of self or microbial origin to T cells. The human genome contains five CD1 family genes organized in a cluster on chromosome 1. The CD1 family members are thought to differ in their cellular localization and specificity for particular lipid ligands. The protein encoded by this gene is broadly distributed throughout the endocytic system via a tyrosine-based motif in the cytoplasmic tail. Alternatively spliced transcript variants of this gene have been observed, but their full-length nature is not known. [provided by RefSeq, Jul 2008] (NCBI Entrez Gene Database, 911)

Genes (14):
CD1D, CD1B, TLR2, CD80, CD200, CD1C, RARA, CD1A, IL10, CD1E, LAMP3, CD83, TSLP, LILRB2
